HEY1 (hes related family bHLH transcription factor with YRPW motif 1) (part 1 of 6)
Homo sapiens, GTRD 20.06

Method: at least one ChIP-seq meta-cluster of the factor in the promoter, -1000 to +100 bp from the transcription start site

Bound genes (17268):
SATB2, NUS1, CD33, SLC25A33, ITPR1, CEP135, EEF1AKMT3, TRAPPC2L, ENSG00000231397, POLG-DT, BPIFB2, ZNF717, AC008897.3, ZDHHC17, UTRN, ENSG00000265313, FGFR2, ZNF878, ABHD4, IFT70A, ATP6V0E2-AS1, PTPN9, ENSG00000228265, STKLD1, ENSG00000105793,
C1orf210, HLCS, DUS3L, PPP1R15B, ENSG00000247199, PNP, ULK3, DAGLA, MRPS34, ZNF227, NDUFAF5, COPB2-DT, TTC3, ZCRB1, KMT5B, HSPA1B, FANCM, DNAAF2, ZNF83, EFHC2, GSS, TIGD6, HSPE1-MOB4, ENSG00000266202, EDA2R,
HAUS6, HMGN3, HAUS5, EPG5, H2AC20, BCCIP, ZC2HC1A, GPR35, LINC00847, LIX1L, CHST2, DENND2C, NSUN7, LAMP2, KCNH5, HIGD2B, OSBPL5, MIR3193, MTMR12, PFKFB2, ELP2, TMEM109, PIK3CA-DT, SLC35F2, CPE,
THNSL1, MPP1, RTL8C, MPRIP, HERC4, MRPL33, RBM8A, LINC01115, SHISA5, LMBR1L, RNU6-9, U47924.2, CST3, DOP1B, LINC00862, SLC22A5, ENSG00000140650, EVA1A-AS, CCDC85C, NOD1, LDLR, AC019131.1, SSBP3, IGF2BP3, TMEM267,
MRPS24, SNORD2, SLC26A11, CCDC78, TPCN1, TPX2, RAG1, NDUFS5, TNFAIP2, PAGR1, AL117379.1, SLC6A6, JTB, MIR3646, MTA2, DCAF17, LINC00652, PYCARD-AS1, SLC37A3, IRAK4, SPDYC, ADGRG7, CAB39, SDAD1, MT-TW,
AJUBA, TUBA1B, CCT4, CTNNA1-AS1, AL020997.2, C7orf25, LYST, SLC43A1, TRIM59, NDUFC2-KCTD14, MZF1, FKBP14, ZBED11, PPP1R1C, KLHL18, AC015911.2, ENSG00000266885, ENSG00000256407, ZNF589, ZNF445, MDH2, ZNF721, AC135050.5, CSRP1, MPP3,
DYNLT3, SLC9A2, ZSCAN20, RMDN2, LRRC37A3, TMEM63A, BCL9L, COX5A, LINC02476, DDRGK1, ATG9A, NDUFAF1, RPL3, RPTOR, AC010198.1, TOX3, AVL9, EHMT1, ENSG00000262481, ANAPC2, RNVU1-21, ENSG00000280440, STK39, ENSG00000260302, EPB41,
DGCR2, PSMD12, AC127496.5, MED15, ENSG00000257252, SOD2, ENSG00000234556, AL160291.1, ENSG00000237655, MIR3131, RAB3D, CYP7A1, MIR375, RAB22A, MATN3, ENSG00000255234, DHX15, ZNHIT3, ENSG00000239569, GDF7, WNT10A, GRPEL2, CDC14B, HLA-F, RGL3,
MRPL45, KLHL20, SLC17A2, FADS2, PAX8, ARFIP1, LCDR, FBXO44, SLC25A5-AS1, NEK5, SDHAP4, LINC02722, ANKRD33B, EXOSC3, SLC5A6, ENSG00000244265, METTL14-DT, ROBO1, ENSG00000224040, EPHX2, AC011816.2, HSF5, MTMR9, RNF38, CCDC40,
ENSG00000273341, ZNF543, SEMA4B, KLHL32, ENSG00000283528, ENSG00000227685, EIF2AK3-DT, VPS9D1-AS1, ENSG00000267228, CHAMP1, FAM222A-AS1, ENSG00000267321, CYFIP1, TTC24, ENAH, PGK1, DPP8, TPD52L2, ENSG00000268173, BPHL, MRPL37, VAMP1, RAD52, AC137579.1, ZNF487,
ENSG00000226445, AP005273.1, FAM53A, ANKRD50, CEP72, TMED7, CNOT6L, ENSG00000268744, MOSPD3, LINC01972, MATR3, FARS2, KIF13A, FUBP3, MBTPS1, LOC101928295, FBXL14, SOX6, CFAP54, GABARAPL2, HACD3, CASTOR3P, PPOX, METTL25B, DORIP1,
CBLL1, RPS27AP4, LNCOC1, ARHGAP21, NR1D2, RPS23, CEMIP2, NUDT2, NKPD1, RPGRIP1L, DOCK7, RNA5SP528, PLAC8, NIBAN2, MTM1, KPTN, LINC01778, PPIB, UBN2, DOCK2, RRM2, ENSG00000268186, ADCY3, ENSG00000255050, METTL3,
SMAGP, EIF4E, SNORD61, MAGEC1, ZNF431, BMP8A, TPP1, ENSG00000259848, SLC35H1, POLR2J4, KLF16, PCSK4, CLPTM1, TBR1, ORC1, SETD3, ENSG00000279791, GPRIN1, MIR548XHG, DCAF16, SPECC1L, RPL10A, ROMO1, AC097358.2, DZIP1L,
LOC105379327, SMC1A, GCNT2, CUL1, TCF4, ENTPD6, ZNF600, SMG9, SPRING1, MED12, TIFA, ENSG00000184220, TM4SF1, SYTL1, LMAN2L, LRP1, PLXNA3, KCNMB4, AL691482.3, SLC5A11, MIMT1, RAB36, TNFSF9, STIM1, NAPA,
SMAD3, GMDS, ENSG00000177738, TBL2, FRS2, ANAPC4, CBX1, ATP5MF, POLR1HASP, FOXJ2, MYO1C, FRK, CAP1, COPG2, AC116025.2, RGS5, DUSP10, AASDH, CAPS2, ATG2B, CMTM4, AC008825.1, RRAGC-DT, IGSF3, DDX52,
TMEM128, COX6A1, VPS25, FBXW2, SLC38A7, TCF12, CXorf58, SNX25P1, ZNF888, SMARCA2, URGCP, ANKRD13C-DT, GLB1L, TRIM39, COMMD10, SIRT3, MEMO1, ZNF25-DT, POMZP3, ALDH1A2, HAUS1, AURKC, LIPG, GFY, SDC2,
ARFGEF1, MIR4259, MFSD2B, TMEM260, SLC22A31, SYT5, PCNX1, RNF207, PFN4, ZNF879, PIDD1, LINC01602, TK1, ZZEF1, ENSG00000181135, ELOVL5, CPTP, ZSCAN25, SLC38A12, SPART-AS1, ENSG00000269181, PIK3C3, TBCA, TRPS1, RAB1A,
MIR193B, SAP18, LGALS12, PKHD1L1, KLC4, RIC1, RIPK4, ENSG00000279407, LINC01730, CXXC5, DCBLD1, TTLL12, MIR762, ACTN1, AL023806.1, TMEM179B, RBM33, RBM20, CCNA2, ENSG00000258677, TJP1, ENSG00000237922, CPQ, COBLL1, AC008897.2,
AC022201.2, ENSG00000230091, MDC1, CHURC1, LINC02987, METTL4, DHRS11, FCSK, HNRNPK, ZNF295-AS1, SP5, TNNT1, NMRK1, TGIF2-RAB5IF, MPZL1, ILRUN, DDO, KANK2, TNFRSF10B, PI4KAP1, ARVCF, ENSG00000272269, ACTG1, SANBR, ENSG00000150526,
MMAB, STRN, UPF3A, NUDT19, AK1, ENSG00000231988, KIF2A, DTX3L, FCHO2, RHBG, EIF1, CABYR, FAM86C2P, SMCHD1, PCOLCE-AS1, NEURL4, USHBP1, EMILIN2, EPCIP-AS1, AC011500.3, ATG7, AC093249.2, SLC30A10, ENSG00000245958, YAP1-DT,
TNK1, RUFY2, SRP68, PABIR1, ENSG00000226314, QRSL1, ATL1, HIKESHI, NPM2, H2AC7, BCL2L2-PABPN1, H4C5, ZFP36, LLPH-DT, CEP85L, FBXL16, PRR16, SLC38A4-AS1, EEF1A1P45, LOC100505942, PAXBP1-AS1, ATP11A, ATP5ME, RACK1, LEPROT,
ZNF626, BANP, ENSG00000231160, ZDHHC24, CHST14, PAIP2, ACVR2B, SCMH1, FAM131A, JPX, PCDHB2, TP73, WDR25, POLR1C, VANGL1, GTPBP2, PRKCQ-AS1, RC3H1, AL354861.3, ARID1A, DCAF8-DT, THRAP3, TCOF1, AC233992.3, LAMB1,
ENSG00000280734, ENSG00000255513, CALCOCO1, TTLL13, CHM, JAG1, RIMKLB, TPRKB, CCNF, GTF2E2, ENSG00000279398, IFT25, TMEM101, CXCR4, SPMIP5, FAM3A, SCAT8, HSH2D, AC013403.2, AC105935.1, CHUK, CEP95, TRAF3IP2, NEURL1, ZNF430,
ZNF767P, MTFR1, VPS13B-DT, PDGFRL, ENSG00000174028, PPP1R21, GPR137C, CARS1, TTLL4, RNY3P11, IFITM2, AC007950.2, UMPS, ANKRD36, ISOC1, MRPL22, LMBRD1, ZAR1L, ENSG00000258256, ENSG00000275944, PIP4K2A, PDCL3, ZC3H4, ENSG00000226767, ARIH1,
TMEM9B, ENSG00000275468, GSK3A, PPP2R5E, AHNAK2, ENSG00000230310, ABHD18, CDC20-DT, ENSG00000249846, NEDD9, AC008443.4, POGLUT1, GBF1, AP001469.3, PPP3CA-DT, RPS2P37, ZNF708, ENSG00000267322, FAM178B, BTF3, GEMIN7, NDUFA2, N4BP3, ELOVL2, ATG16L2,
TEN1-CDK3, CENPB, PWWP2B, LINC03057, Z93241.1, CNOT8, RPL27, SLC40A1, PUS7L, PLAG1, GCHFR, H4C2, RIPK2, CLN8, STAR, CCDC66, HM13, HM13-AS1, TDRD3, CTBP1, CORO2A, ZNF441, PRUNE2, AL445248.1, TTC9C,
FOXC1, KIF1C, ARHGEF28, USP32, C19orf33, CEP350, NLRP14, TAMALIN, ENSG00000279576, PHF21A, HRCT1, NSRP1, CWC27, FCF1, AC005828.4, FAM24B, HLCS-AS1, NR3C2, ZG16B, AP005329.3, BCL6B, FLRT3, SMIM29, ENSG00000262879, ZFAND3,
VTRNA1-3, KCTD10, PDPR, RALGAPB, MATN1-AS1, MPPE1, KRAS, FAM78B, USP12, GPATCH8, LRRN4, TMEM198B, RBM15B, SP2, CA5B, FBXO31, ZNF121, SEC14L4, LINC02846, ENSG00000167774, RPL26P33, PLPP5, AC002480.4, BHLHE40-AS1, FLAD1,
RHOC, SETD6, BIRC5, IARS2, TMEM65, CPOX, SERTAD3, AP000769.2, HPS4, AGPAT4, USP1, STK31, RPL7L1, RAD54L, ENSG00000242797, VRTN, ENSG00000235280, GCAT, TBCD, KDM2A, TRRAP, SFI1, CLCN7, EHD4, INCENP,
LOC102724023, TALDO1, AC133919.1, IPO7, ENSG00000282381, DUX4L17, ACSL5, KREMEN2, TRIM11, WAS, SPRYD7, QRICH1, LRRIQ3, ENSG00000283117, ENSG00000258114, ENSG00000277511, EIF1AY, MARCHF7, PIN4, XG, MIR4999, ZBTB44-DT, RRS1, SLC35F5, PSMD3,
NQO2-AS1, RFC2, UGT8, ENSG00000263063, ENSG00000274922, ALKBH1, METTL9, ZBTB14, LSP1P4, CSTF3, MUTYH, TMEM186, EIF2B2, TMEM192, PEX10, AL158835.2, ENSG00000283485, SERPINC1, CLMN, AC127496.6, ZEB1-AS1, SSH3, MIR3180-5, LINC01144, RNU6-1160P,
TSSC2, TOP1MT, DRAP1, RAD54B, TYW3, CFAP65-AS1, GPS2, FBXL19, BMP2K, LINC01275, CAMSAP1, RPS6KA1, AL033504.1, DOK1, SLC26A6, NDUFAF7, CXCL16, LINC02897, LONP2, OBSCN-AS1, MAOA, LINC02693, SLC25A15, KTI12, SNRPA,
STK25, ENSG00000198106, TAF15, PPP1R37, SEPTIN10, HTATSF1, GEMIN5, ZNF84, SPHK1, PICK1, LOC105377329, RFC5, TAF10, PHYHIP, TBC1D12, ZFY, EXOC8, ATP6V1B2, PRSS16, KCNC3, VRK3, GLB1L2, AL162231.2, CIBAR1-DT, ENSG00000270775,
LINC02579, SLC30A5, ZNF276, ELL, SHKBP1, ABCD1, STX16, ENSG00000248740, TUFM, TMEM161B, USP43, SPIN4, ENSG00000232912, TRAPPC9, LOC101928053, PFKFB4, SPTLC3, DNAJC27, HTT, ADAM11, TSKS, TOMM6, ENSG00000258881, TLR1, LACTB2-AS1,
CNKSR1, TEAD2, ENSG00000249967, ANO7, ENSG00000231566, RBM23, CORO6, SEC14L1, DZANK1, OSER1-DT, SLC15A4, RPL35, IQCC, PAQR9-AS1, MCHR1, IRF2-DT, RPS9, MELK, DMPK, SLC25A11, SYNGR2, LOC101929538, KEL, ENSG00000243347, ENSG00000267827,
FAM234A, AP3D1, SPATA24, ZIK1, SCYL1, LIMD2, ENSG00000236056, ENSG00000260806, ZNF593, RNU6-92P, SH2D3A, AC112907.3, TUBGCP4, AL355472.2, NATD1, NFS1, MYO9A, ZNF346, IBTK, P2RX7, HADHB, DCAF5, GFUS, CAPZB, GTF2E1,
PPP1R42, ENSG00000273724, APTR, TESMIN, ENSG00000226659, KATNA1, ENSG00000276087, ZNF507, TPBG, ZKSCAN1, PYCR1, ADGRG1, PSMD10, ENSG00000187534, TENT5B, PPM1G, ENSG00000239445, SFT2D2, CCDC13, MLEC, NT5M, CHAF1B, AC005921.2, TF, H2AC12,
MED24, ENSG00000262728, NKAPD1, UBA1, WDR64, ATXN3, ENSG00000259753, ENSG00000278862, GRIK5, ZNF573, ENSG00000279884, SLC35E1, ENSG00000257839, PPIH, MRPS18A, GP6, CD8A, RAB37, AC006299.1, LIX1L-AS1, IQCK, NCAPD2P1, AL049780.2, ATP8B3, SMIM15,
GNAL, JAKMIP1, CLCN4, INPP5D, ENSG00000250999, ENSG00000223813, ENSG00000276058, LINC02982, UBFD1, HEXIM2, FAF2, RIPOR3-AS1, ENO1, ADAMTS7, CCR10, PDE4D, SNORD45A, STARD7, TFRC, ZNF549, EXOC3L4, ELF3, TNFRSF13C, B3GALT6, KCTD2,
AKT1S1, CAST, MAPKAP1, SOX9, CAPRIN1, AC006157.1, COQ5, EMBP1, SLC38A6, GPR108, ENSG00000171570, KLHL42, IFI27L2, FRG1-DT, PPP1R12A-AS1, ZNF518B, TARS1, RNF114, LOC100288637, ZNF341, PDXDC2P-NPIPB14P, SRD5A3, CAMK2D, CDK11B, XYLT1,
STARD4, PTGFRN, APEX1, PPP1R10, PIP5K1B, PHF6, STAP2, BSG, SLC38A9, ISYNA1, RPS5, TRAF3, GPRC5C, SH3YL1, GLG1, ENSG00000236617, PHF23, RNU6-813P, CNOT12, NBDY, HSPH1, ENSG00000281938, WDR11, IDH1-AS1, TRIP13,
RNU4-2, SUCO, TOMM34, CCDC152, PLEKHA2, LINS1, GJC3, ORM2, MRPL43, SSBP1, RPS28, TRIOBP, RAD50, COX6B1, IPO5, MAL2, RPL23AP77, COX10-DT, ZNF595, TXNDC12, ENSG00000225173, ENSG00000267110, ENSG00000266086, ENSG00000271949, COMMD3-BMI1,
SLC12A4, ENSG00000267699, ZFAND6, NCK2, ACADSB, TUBB, CAPRIN2, CTNNA1, SERPINF1, DAPK1, PCIF1, SCML2, CCDC13-AS1, DDX54, LOC100422399, RPL36, NR5A1, THAP7-AS1, ASIC4, ENSG00000111671, TDH-AS1, ZBTB43, ENSG00000269403, ADCY7, MRM2,
AC019349.1, DISP3, CSE1L, IKZF4, GOT1, TTYH3, PPM1H, DDX3Y, URM1, PACC1, MLF2, CFAP43, GARRE1, SYCP2L, BHLHE40, ATP1A1, LOXL3, LOC115308161, MEX3D, NCOA2, NDEL1, WDR87, MYO1F, PFDN4, AC005342.1,
LOC124904048, TRPT1, LOC101927608, DOLK, ENSG00000260774, WIPI2, ATL2, WDR3, ENSG00000275634, ENSG00000260742, SNHG3, PRDM4, SRGAP1, AL353771.1, CARD8, LOC124903667, VHL, LOC124900372, LTN1, OPRL1, MAP2K2, CHMP2B, DTWD2, RNU2-17P, HIST1H3B,
PARK7, SNHG26, AC084030.1, AL138885.2, ALDH5A1, DNAJC25, ENSG00000268858, UBA2, ARPP19, KIZ, CD164, ID2, RCC1, DDX49, AL121906.1, CYB5D2, MLF1, LAMP1, NLK, FAM86B1, SGMS1, KAZALD1, LEKR1, STARD5, SUN1,
MYB, ENSG00000253390, ADAM22, TLCD1, MASP1, NDUFAF3, LRIG2, E2F8, CDC123, TOM1, ENSG00000261471, ZNF22-AS1, H3C12, SMIM2-AS1, SMIM10L2B, REXO1, NPL, ZSCAN2, MXD3, CMBL, FAM21EP, PROCA1, MIR4525, DEPP1, PPP4R3A,
EPB41L5, ASNSD1, RHOT2, ZNF678, SNRPA1, GK5, ENSG00000120709, EME2, LYN, FBXL2, ENSG00000258311, FBLIM1, SLX4, MSL1, IFRD2, KSR1, ETS1, TSPAN14, NR2F2-AS1, STK32C, UBL7-DT, RUFY1, TRIM8, ENSG00000279613, AC104187.1,
AUH, ACOT11, WDR55, ZMYM3, FANCD2, CADM1, THAP12, ENSG00000254979, GPHA2, CNNM4, TSLIG3B, HEXIM1, SKIC2, NCBP2, CEP63, WHSC1L2P, GAN, KIAA1671-AS1, LARP7, RPS20, UBE2I, TP53RK, NSUN6, RMP64, AL355297.2,
NQO2, CHERP, TAPBP, MTMR4, CKAP2-DT, TMEM198, CPEB4, FKTN-AS1, ZNF703, ENSG00000185168, NR2F2, TBL1XR1, CILP2, PHRF1, TRAF5, NCOA3, DISP2, BBS12, CDK5, RIMS3, COL21A1, SYT3, GIRGL, ITGA2-AS1, ENSG00000235501,
NEXN, PART1, AC005224.1, MIR4664, LRRC37A16P, AL355803.1, PRKAR1B, LEPROTL1, JOSD1, TPST1, ZNF542P, OSTM1, ENSG00000180015, ASB6, FPGS, USP28, PTEN, PPIE, NDUFS6, CBX3, SSPOP, ERICH6-AS1, ENSG00000206828, NFE4, SLC25A26,
AC110769.2, ZNF517, SACK1H, ALG3, GSN-AS1, POLRMT, CDC26, SLC38A4, PPHLN1, PIEZO2, AC110285.6, IPO8P1, SEC61A2, ZNF354A, LRFN4, AC112220.2, MAP2K4P1, RNU6-7, NEUROG2-AS1, SPOUT1, ELF2, PTDSS2, ENSG00000233720, INTS9, RPL17P41,
LOC127814295, CPSF2, USP30, EHBP1L1, USP10, RABGEF1, CDK10, RPLP1, ZNF318, PIGT, ZFP41, BCORL1, CDPF1, PDLIM1, KYAT3, METTL26, OIP5-AS1, NEK2, CHCHD2, AL132711.1, AC008035.1, GON4L, FSD1L, FMNL2, EPC2,
FOXN3, PSMG3, ENSG00000267552, FN3K, RTL10, MRPS18B, NFATC2IP-AS1, EXOC3L2, MAP1LC3A, ENSG00000224505, CISH, METTL22, CCT5, RPAP3, GABRQ, TOMM70, AP005137.2, ITGB8, EIF1B, ARMC6, ENTPD4, MSRA, CNGA1, DENND1A, CDKN2B,
NRBP1, FZD5, NRROS, PPP2CA, ELOVL1, LETM2, ACTB, SNORD104, CACNA2D4, CRAMP1, NDUFC1, AC092143.2, ENSG00000228393, TRIM25, ENSG00000226200, CRYBG2, FNIP2, ZNF396, INTS6-AS1, ENSG00000267314, MIR4536-1, ENSG00000273432, GEMIN6, FP565171.1, TSLP,
IPO8, PCMTD1, INTS6L, HSF2, PRKAB2, AC133550.3, ERVE-5, ENSG00000224786, LOC124900193, ZNF165, PSMB1, ZFAND2A-DT, ADM, TBX18, SOX9-AS1, CECR2, HSPA9, MSH2, MFSD1, PSMD9, ENSG00000261886, FAM174C, UBQLN1, DIPK1B, PDHA1,
KYNU, REXO4, ENSG00000244513, TEP1, CSNK1G1, ENSG00000272476, TUBGCP2, KDSR, ZSWIM7, ARMC2, USP34-DT, HLTF-AS1, ENSG00000278400, NRIP3, SPTB, NECTIN1, WTAP, CHRNB1, CHPF, ENSG00000272145, VCL, ZDHHC2, TAFA2, FLVCR1, RCOR2,
TMEM123, ESYT1, SCAANT1, ENSG00000259943, QTMAN, ZNF791, FLOT2, SERTAD2, ENSG00000261427, POGK, HES5, AL109614.1, PCSK5, FAAP100, CPEB1-AS1, EFR3B, ENSG00000259251, EPN1, KLF11, PLSCR3, SWAP70, ADGRF3, TMEM150B, SPRYD4, ZNF865,
HEATR5A, DAD1, CTIF, AC040914.1, EMC1, STPG1, MARCHF8, TUT1, CCDC120, AC021422.1, IPPK, MRRF, RAB43, MRPL52, IVD, CETN3, ST13, AC233280.1, LOC100419318, INTS14, AC137834.2, MUSTN1, RPS6KA4, ZNF607, FNDC3A,
SLC29A4, USP25, YIPF4, ENSG00000249096, AC005614.1, BAG6, FBXO46, FAU, SLC41A3-AS1, TAF3, CFI, DDX59, TRAPPC2, DGKD, PSMD11, RND1, MIR4521, LOC100131496, SPG21, MRPL1, STOM, AC015802.4, ENSG00000260031, HEY2, ENSG00000266959,
RN7SL391P, NCBP2-AS1, TRMT61B, NDUFB11, QTRT2, GORASP1, HIST2H2AA3, SUGP1, RNF216P1, AASS, CUL7, Metazoa_SRP, USP53, PCNX3, KRCC1, MTERF4, POFUT3, PREX1, AC093726.1, ENSG00000279609, VIL1, H2AX, SLC12A5-AS1, OBI1, VTI1B,
IMPA2, PLEKHA1, UTP18, BEX4, TM4SF5, RN7SL1, AC093503.2, ABHD17C, ZKSCAN2, ENSG00000204685, USP38, CENPO, NCBP3, ST8SIA4, CHD6, DEDD, ZSWIM8, HECTD3, BRD3, AC098850.2, RAP1GAP2, ARID3A, RNF115, NINL, CNOT3,
SMIM14, ENSG00000255236, ASB13, CPSF4, CHAC2, PPIL6, ZNF670-ZNF695, TMC6, KHDC4, PER1, ENPP3, IFT70B, RMDN3, SLC25A35, PPP1R11, PI4K2A, LRP4, SBF2, TIGD5, LINC02096, ENSG00000250938, ZNF175, ILF3-DT, ACP6, CCDC12,
NFIA, ENSG00000168852, COPS7A, SFT2D1, DIDO1, FO704657.1, CCDC107, RASGRP2, USF2, GTF2H2C, RNU6-395P, MAGEA8, LAMB3, SRSF5, EP400, FUT6, PINX1, KATNBL1, ALDH1A1, PEAK1, RAD21, SCPEP1, ARMCX5, ST6GALNAC6, PARP16,
PPP6C, SSH2, DENND5B-AS1, ZNF826P, RNA5SP174, LIN28B-AS1, APLP1, ENSG00000229658, DYNC1I1, GPD1, ECM1, MAP7D2, RMRP, CYP24A1, SPECC1-DT, TIMM9, ARFGEF2, ENSG00000273066, VPS53, LAMA3, ADAT2, PRAG1, JAK2, WWC2, ENSG00000260233,
C9orf163, AL159153.1, DHX8, XRCC2, RAB2A, RAP2B, PCBP1-AS1, LLGL2, BIVM, ENSG00000263307, Z93930.3, MYL6, SLC6A14, NPTN, ATAD2B, CFAP58-DT, UBE2L6, SPAG6, SMS, NUFIP2, RBMX, POLM, DDX39A, AC108134.2, GJC2,
TMEM184B, TFAP2A, CFAP36, NPHP3-ACAD11, AL080276.2, EXD3, ENSG00000216775, TENT2, NEK4P2, HOXB-AS1, ABALON, HDAC4-AS1, UNC93A, DBI, TRIO, LNPEP, CC2D2B, WRNIP1, ENSG00000259164, RBM10, RCN1, CCN2, BTG3, JAK3, NOMO1,
R3HCC1, KRT23, PRDM11, ENSG00000180071, ENSG00000260148, SNRPB2, SRM, RPP38-DT, EFCAB10, CNN1, AC008443.3, SERPINA7, MAP3K8, SETD5, MICU1, AL160408.2, ENSG00000256591, TRIM21, ARFGAP2, MYH7, CAMTA2, SLC33A1, RETREG3, CAPG, EML6,
AC064836.3, HOXA5, RBM38, CCDC9B, IMP3, TMEM14B-DT, HSD3B7, AGPAT5, KLF2, TOP3A, KPNA3, MAFA, MAHAC, TMEM184C, ARMC9, FAM138B, ZBTB25, SLCO1A2, INPP5K, SLC35A1, C1orf53, EPOR, TPGS1, ENSG00000259238, CRTC3-AS1,
ATXN7L2, RGS2, CCNH, DYRK1A, SGCB, PDCD5, CMAS, ENSG00000254333, ANAPC10, LIPH, CASP3, HOXB2, LARP1, ZNG1A, FLVCR1-DT, CXorf38, MDM4, TIGAR, LOC124904039, HTATIP2, UBTD1, POMGNT2, ENSG00000278914, SLC39A8, PHLDB1,
CDCA7L, MRPL21, KAZN, MIMS2, IFT80, PCBP2, SRP9, BRPF1, CLN5, ARHGAP32, TMEM30A-DT, NFYC, MRPL19, SPAG16, GTF2H1, SEC24D, ENSG00000250349, RABGAP1L-DT, ZNF790, PRR29, NOL4, LYSMD2, C10orf88B, FMNL1, AC011374.2,
C19orf53, TSPO, REV3L, ACLY, ELK1, ENSG00000258446, MAP4K4, MAPDA, RAB4A, RPL39L, ZNF7, MISP3, GRSF1, GRK4, STING1, RPS4Y1, ZSCAN12, HDGFL3, TMEM208, HDAC3, RHEX, SNX29, HTR6, PRXL2A, APOBEC3C,
PPM1M, PDCD6IP, SDCBP2-AS1, ENSG00000243280, ZMAT1, PYCR3, SCAMP2, ENSG00000230084, ENSG00000244255, PER2, AGO4, TACC3, FAT1, PGAP3, ENSG00000229237, WNT11, LRP10, JDP2, ENSG00000242162, LOC101928893, ENSG00000257488, AC125611.3, CDC50A, MAD1L1, RNGTT,
WFS1, SIX5, TK2, FBXL8, MXRA8, PDXDC1, AGPAT3, TRIM13, FRG1HP, SUZ12, TUBB2A, SLC9A1, NFKBID, ENSG00000255835, ZKSCAN4, BMS1P4-AGAP5, ENSG00000229388, MED13, CRIP3, AC021180.1, ENSG00000266575, CKLF, ENSG00000258457, BOLA2B, ENSG00000257052,
FGFR3, ATP13A2, MIR4795, NFIL3, ABCA3, TRMT10C, P3H3, ENSG00000261575, NIPAL3, APEH, CCDC38, ENSG00000249141, DPH1, RGS20, ZNF143, ENSG00000259409, DCAF12, NOCT, ENSG00000226043, AP000350.5, AL390860.1, PRC1-AS1, RPAIN, DNAJB11, AGA,
ZNF644, TRAV24, MCM8-AS1, RANGAP1, AL391262.1, SUGT1P4-STRA6LP-CCDC180, ENSG00000282988, PCMTD2, LINC02577, EP300, DUSP11, ST3GAL1, PORCN-DT, LINC01300, SUMO1, GUSB, HS1BP3, OMA1, TDRKH, OLFML3, TTC13, ENSG00000277142, AL358933.1, UBE2J1, UBE2D3,
MTHFD2L, ATP5F1A, RNF169, ENSG00000181222, FOXK2, LYRM7, TCF3, CZIB-DT, NAMPT-AS1, MIR3678, AL138966.2, LAMA5, AKR1B1, AC083843.2, ZBED8, PCNA, KAT6A, MAPK8IP3, ABO, DTD1, COMMD8, ENSG00000141858, GPR3, E4F1, MALAT1,
ENSG00000276386, LGR5, RTEL1, CFDP1, RPS6KB2, SLC25A51, COX11, USF1, THUMPD2, ENSG00000273154, GRAMD1A, SMG1P1, ACVR1, AGBL3, ENSG00000245468, ENSG00000238058, CIB1, PEX12, TRIM69, CYP20A1, BUB3, UNC79, DTNB, GNL3L, LOC101928622,
CSNK1A1P1, CHSY1, DNAJB12, NT5C, NFKBIB, RCE1, CANX, ENSG00000231808, ENSG00000242073, SLBP, TFAP4, CRIP1, TTC4, ENSG00000253666, ZSCAN23, PEX11B, ENSG00000248121, TXNL4A, PDHX, LGALS3BP, HCCS, SEMA4C, KAT7, ENSG00000260669, BISPR,
ASF1A, BDNF-AS, OTULIN-DT, AMIGO2, MIF4GD-DT, ASNS, GATAD1, CHRNA5, MMP17, MPHOSPH10, MTURN, ARPC5L, VWA5B2, LOC100652758, AL807757.2, NUDT5, SLC11A2, KLF6, CRYM, USP8, TBC1D10B, SLC1A4, BCS1L, ZC3HAV1, CD99L2,
SCD, CTBS, RNU2-56P, NFKB2, PANK1, ILK, PRKAR2A-AS1, VAMP3, TM2D1, AC073050.1, GRAMD2A, CHKB-DT, ZNF624, TNIK, DDX55, CNOT11, LILRA2, NT5C3A, LOC105375826, MIR4497, RFWD3, ZNF207, CLASP2, TRIM27, ENSG00000280028,
ANTXR2, AC010319.3, PLXDC1, ENSG00000144785, USP14, HSPB6, MTA3, TMED10, MCM9, LRRC59, ENSG00000279753, ZNF277, ELMO2, RPE, STIM1-AS1, PGM2L1, RN7SL851P, ENSG00000226036, DIP2B, ST3GAL6, HNRNPA3, PPFIA3, CUTALP, C11orf65, CARMIL2P1,
SLC60A1, PLEKHF1, SIPA1L3, CHROMR, ZFYVE19, ANAPC16, EML2-AS1, PKNOX1, FANCI, NAPEPLD, DNAJB14, GPN3, TLCD3B, PIEZO1, REL-DT, ATP5MC3, ENSG00000253552, CCDC51, RPL17, ENSG00000273674, ENSG00000248461, BRAT1, TMEM231, SLC35A4, BLOC1S3,
C19orf25, MRAP2, ST3GAL2, AC016738.1, HJV, TFPI, RPS3A, EZH2, ELOF1, BCL2L11, RAF1, ENSG00000228201, ACSL6-AS1, PMS2CL, AL158832.1, ABCB10, ABCC1, PDXDC2P, GABPB2, CLCN2, RRBP1, GPX1, GDE1, ZNF252P, ATG12,
KIAA0753, AL139286.2, PINCR, PTCD1, RPL17-C18orf32, OVGP1, AL035696.1, LOC124904242, ANKRD65, ENSG00000115239, AC005606.2, PRXL2B, ADD3, COPS9, PURG, RNA5SP21, HEBP1, HCP5, HS3ST3A1, LSM8, ENSG00000226683, TMPRSS6, RNF5, AL590385.1, TMEM170B,
DUSP1, AL157400.3, ZNF70, RASSF1, DSCC1, SENP1, GRK5, CEPT1, ENSG00000273701, FERMT3, PAX8-AS1, DPH6, USP15, KPNA1, UGGT2, DLX2, AP001437.1, YWHAB, PIGL, MKS1, CDYL-AS1, AC016257.1, TEX30, MYO19, PALM3,
PIERCE2, LOC124900380, ENSG00000215878, ZNF85, SLAIN1, PPP1CC, DHFR2, LAMA2, CYB5B, NADK, CREB3L1, RGS9BP, TEX19, TMPRSS3, ENSG00000248275, ENSG00000259215, NBPF1, DIS3L, SCFD1, BCAP31, RAPGEF6, CPSF1, WDR48, SPECC1L-ADORA2A, CHST12,
ERAL1, ZNF736, RPL21P29, EAF1, MMUT, ARRDC1-AS1, SART1, AC026458.2, MT1G, EPC1, PABPN1, RYK, KIAA0513, TTLL6, S100A6, NMNAT3, PLEKHB2, RPL23AP7, DERL1, ENKUR, NR6A1, TMUB1, RNASE4, PTPN22, POLR3B,
ENSG00000255432, ERRFI1, ENSG00000230658, LRMDA, ATP6AP1, ENSG00000269388, DYRK2, ANKRD42, NUDT17, PDS5B, ENSG00000246560, MORF4L1, LOC100996437, USE1, RFX1, FKBP15, ENSG00000255872, RNU7-160P, SAMD14, ENSG00000249085, PIH1D2, ING5, ALDH16A1, CDC42SE1, NUDT4,
TDG, SNHG1, CPEB1, ENSG00000266441, ZNF418, PRICKLE3, TECPR1, ASS1, C10orf143, ENSG00000280671, SMIM13, SLC35E4, COX8A, ENSG00000264575, GSTM3, STXBP5-AS1, ENSG00000270069, MRPL10, ABLIM2, AP000842.1, AC015912.3, AGTPBP1, RIN1, UPP1, ENSG00000238045,
DLD, SEL1L3, AP2M1, CSNK2A1, MIR4435-2HG, HMGXB3, ENSG00000283208, ASPHD1, PSMD4, PARAIL, THOC2, KBTBD8, SCAND3, BCDIN3D, HOOK1, PXT1, CIMAP3, ZNF625, ENSG00000238290, CDKL4, NCAPH2, DPP4, PIP5K1A, CASP6, MIR3926-2,
RPGRIP1, MAGEC2, PITPNB, NAALAD2, GPHN, ZBTB1, EFCAB14, TRIM9, MNDA, BBC3, PCDHGB2, PPP1R3B, BLZF1, HHEX, FBXO22, NSD1, ENSG00000271616, DDX19A, EMC3, ZWINT, ENSG00000268133, ZHX3, TNFSF10, ENSG00000260927, MIR3196,
LAMB2, AIF1L, KLC1, ENSG00000260608, NINJ1, HERC1, LY6G5C, USP38-DT, SLC27A3, VEGFB, ENDOG, CCNB2, RNF122, MANEA, ENSG00000230955, MIER2, QPRT, COBL, TSKU-AS1, ZNF620, ENSG00000280032, NUP107, ERBB2, CCDC77, ENSG00000280178,
RBP4, GNA15-DT, MTND5P11, U91324.1, TPI1, CLN3, ZFTA, GPX7, ZC3H12A, ENSG00000244627, TUBB2B, CDK16, EXD2, PHF20L1, B3GNT9, SLC24A1, EEF1A1P23, ENSG00000261348, AL034428.1, CTSB, OS9, TTC36-AS1, C2orf78, ICAM4-AS1, PLEKHA8P1,
CDK9, SCN1A, PTPRN2, EXO5, PTPN11, CDK13, THBS1, GALE, IFIH1, MLXIP, VLDLR, PYROXD2, ENSG00000280040, KIAA0319L, LYL1, UBALD1, UBE2V1, DEPDC4, SNN, RNFT1, AC007923.1, AC009271.1, ZNF397, KDM4C, ENDOV,
RGL1, PPP2R2A, LPP-AS2, ONECUT2, SEC61B, POT1, TTC8, HAUS3, RITA1, PARVB, STK40, TSLIG2, SERBP1, RNVU1-15, ATXN10, DYNC2LI1, GPR19, HCFC2, LINC00886, DYNLRB2, BIRC6, SCRIB, ENSG00000255508, PCDHB16, AL603756.1,
FUT2, POLN, MIR146B, CREB3L4, ZSWIM4, TNFRSF14, OGFOD3, RPS15P2, CCDC91, DYM, SERINC4, TRMT1L, SNORD101, NCDN, LINC00540, LRP2BP, PLPPR2, KDM5C, POLA2, DLX6, APOL3, LRIF1, CCDC15, DYNLT2, SLC27A1,
CYB561D2, AC009086.2, BCR, POLE, AP001893.3, CMC1, AOX1, IRX5, LINC03009, ANKRD63, QPCTL, OTUD6B-AS1, GNL3, AC022007.1, ENSG00000271538, ZBTB7B, RNVU1-18, FMR1, TLX2, TTC1, EIF5B, RGS19, APLF, DCBLD2, IKZF2,
ARMC10, XRCC6, TP53BP2, KREMEN1, ENTPD1-AS1, FNIP1, UBE2K, TSTD3, IGFBP3, Z98752.1, ENSG00000225760, PCAT19, TMEM79, WIZ, ENSG00000258504, SLC51B, NSD2, RPIA, ETAA1, ENSG00000226853, FER1L4, LEPR, NDFIP2, MBOAT1, ZNF597,
CLDN23, LINC00471, AL359397.1, TRIAP1, ARRDC4, TMC8, MTA1, MTMR11, KDM5D, CRISPLD2, ENSG00000274903, PXMP2, TUT4, ITGB2, PSEN1, B4GALT2, S100A4, JPT1, NAGPA, TSNAX-DISC1, SPRR2D, CSTF3-DT, TRO, ZNF358, H3C9P,
AC079305.3, NBPF19, NAAA, NOTCH2, ZRANB2, ENSG00000224093, ENSG00000257818, HOXB6, GOLGA4-AS1, PMS2P3, IL27, NDUFB3, DUSP13B, RNU1-1, SEC62, MRPS17, LSM6, ZNF468, MYOM3, COX6C, SAMD10, RDH5, BTBD1, ENSG00000225513, ATF7-NPFF,
TMOD3, LMNB1-DT, ENSG00000268230, DCAF1, GPR160, RSBN1L, SCRN1, ENSG00000214347, MISO1, PPP1CA, F8, ENSG00000280187, PGM3, ZSCAN5A-AS1, RNU1-83P, GPC6, MFHAS1, LOC124902101, ENSG00000228782, MCM4, NDUFB9, WDR73, ZZZ3, ST3GAL4, FRYL,
KCNAB2, GOPC, TRNAU1AP, NOTCH3, AQP7, AC023509.3, PALS1, PIWIL4, KCNE3, PAQR7, GDF5, POLD3, STAG2, RRAGA, SLC25A21, PACSIN3, STEAP2, ENSG00000279048, ENSG00000270177, RNASEH2C, MORF4L2, TTR, AXDND1, ENSG00000254791, AC145207.2,
ZNF780A, MYOM2, AC092652.2, PLPP6, YTHDF3, SEPTIN2, PHF5A, DUSP23, ZNF229, DEF8, SLC50A1, WHAMM, ENSG00000234509, GUSBP1, SUMO3, RYR1, MYG1, CD109-AS1, AP001160.2, ARSK, ENSG00000282836, TAF2, TRMU, PARP3, FRMD6-AS1,
GABPA, GET3, H2AC11, ATP5F1D, GALNT7-DT, LRFN3, ENSG00000271918, BBOX1-AS1, ABHD11, ALX4, AL133467.2, AC023790.2, PRRT1, ENSG00000233509, ZNF439, HIP1, HEIH, JSRP1, CSNK1G3, KIAA0930, ENSG00000234636, COSMOC, TATDN1, SLC6A13, TRMT11,
MRPL13, NDUFA6-DT, TLR3, SYDE2, ENSG00000257379, MRTO4, ENSG00000235189, SEM1, GPD1L, SLC2A4, ELK4, CRADD, AC079305.1, IL17RB, TMT1B, SLC29A1, AC005523.1, APOA4, PLPP1, IFT27, AOPEP, ENSG00000226944, LRP4-AS1, F2RL3, LINC00242,
XPO6, SLC25A36, APOBEC3F, ENDOD1, CDKAL1, ENSG00000229989, KLB, CLDN6, ZNF818P, ESRRA, ZNF347, ENSG00000274874, ERF, TBCK, PRSS21, UHMK1, DESI1, GCLM, COX15, ERV3-1, MIR1284, HSD17B1-AS1, SKA1, AC021351.1, NUDC,
PINLYP, POLH, RNU5D-1, ENSG00000269749, EXOSC6, AC008494.3, LOC101928965, GCDH, ENSG00000283189, PLEKHM1, SEPSECS, BUB1B, AC135279.4, EHD1, THAP6, CIRSR, GSDME, PTPRB, PEG10, AP000892.1, ATF1, PARP4, PARD6G, C1orf198, YIPF1,
ENSG00000259013, MIB1, DPM2, LSM11, ENSG00000214265, SRRD, RUVBL2, CDV3, LIMA1, MRPS7, LOC100130612, ACVR1B, SLCO4C1, RNU7-1, PIAS2, GLIPR1L2, BRF2, SCART1, TSG101, DENR, RABGGTB, WASHC2FP, IL17RA, RANBP6, G0S2,
AARS1, MRPL9, PIGN, YARS1, INTS6, TRAK1, SNORA73B, LMAN2, RAPGEF2, ATP13A1, ARHGEF19, WBP2, KHDC1-AS1, HPS1, ENSG00000261431, SNRNP70, TCF19, MAML3, GIHCG, AC025442.1, DOK2, AC104534.1, LPGAT1-AS1, ERI1, FNBP1,
ADORA2A, RPL32, MPC1, DLG2, ZNF700, RO60, KLHL21, TRMT112, ZNF222, AC008115.1, AC009511.2, AC005342.2, AC008592.2, ENSG00000223398, ATR, GAS2L1, DCP1B, EIF2S2, SLC7A5, AFF4-DT, ENSG00000273297, RBM18, ZNF460, YIPF3, ZNF540,
NAP1L4, LINC02166, ATG4D, ARMC3, SMIM29-AS1, LOC124904917, TRCR1, C1orf232, GABARAP, STEEP1, WDR4, AC087239.1, CCDC86, CHMP7, ST8SIA6, RERG, IRF9, PRRG1, ENSG00000259984, DQX1, IGFL4, PNPLA8, ALMS1, PAWR, EMSY-DT,
IL23A, ZC3H12D, RNF25, AC021016.3, CSAD, PLIN3, AC009093.4, MOV10L1, MPLKIP, PTPA, TTC23L, VASN, CD53, SHPK, ENSG00000282527, FAM241B, DIP2C-AS1, CATSPERD, MAP3K21, ENSG00000256742, PIGF, STX1A, RNF19B, RNU6-8, LITAF,
NR1H2, FBXO11, ZBED5-AS1, CDK6-AS1, BTK, LRWD1, TRIM50, NR1H3, YME1L1, STK4, SPATA13, FZD6, DIABLO, TOX4, VWA8-AS1, RNVU1-31, CCL20, ENSG00000269646, RPP21, TAF4, ALG2, SETD1B, LOC100289230, MIR145, SZT2,
INPP5E, ENSG00000233695, ZNF322, GBA1LP, SLC9C2, B4GAT1, SYT7, NFYB, PRMT5-DT, SH2D7, PKN1, DDA1, DECR1, LOC105370777, DYDC1, SLC9D1, ENSG00000183308, GRIK1-AS3, RN7SL346P, CDK5RAP1, LOC388282, AL157373.2, NEIL3, GDF1, ATM,
ZNF668, NEK2-DT, NELFB, RFPL4B, PRPF4, GINM1, SLC38A11, HMG20B, SLC35A3, MAGEB2, RECQL5, ENSG00000267751, CASTOR1, MMADHC, LINC03011, RPL29, ENSG00000281348, ENSG00000231856, ZNF384, RCBTB1, TGIF2, COMTD1, SIAH2, DUSP15, PGRMC1
